# resistance to chemicals: decreased (propolis extract)

Organism: Saccharomyces cerevisiae S288C
Source: Saccharomyces Genome Database phenotype annotations

Genes whose perturbation gives this phenotype (138):
- DOA4 (ubiquitin-specific protease DOA4): null, systematic mutation set PMID:21193549
- LAS21 (mannose-ethanolamine phosphotransferase LAS21): null, systematic mutation set PMID:21193549
- RGP1 (Rgp1p): null, systematic mutation set PMID:21193549
- GLC8 (PP1-complex regulatory subunit GLC8): null, systematic mutation set PMID:21193549
- NCS2 (Ncs2p): null, systematic mutation set PMID:21193549
- SCP160 (Scp160p): null, systematic mutation set PMID:21193549
- SOH1 (mediator complex subunit SOH1): null, systematic mutation set PMID:21193549
- YCK3 (casein kinase YCK3): null, systematic mutation set PMID:21193549
- TEF4 (translation elongation factor EF1B gamma): null, systematic mutation set PMID:21193549
- GAL11 (Gal11p): null, systematic mutation set PMID:21193549
- STE11 (mitogen-activated protein kinase kinase kinase STE11): null, systematic mutation set PMID:21193549
- STP4 (Stp4p): null, systematic mutation set PMID:21193549
- XRN1 (chromatin-binding exonuclease XRN1): null, systematic mutation set PMID:21193549
- HAP4 (transcription factor HAP4): null, systematic mutation set PMID:21193549
- SLX9 (Slx9p): null, systematic mutation set PMID:21193549
- APQ12 (Apq12p): null, systematic mutation set PMID:21193549
- ZRT1 (high-affinity Zn(2+) transporter ZRT1): null, systematic mutation set PMID:21193549
- CCR4 (CCR4-NOT core exoribonuclease subunit CCR4): null, systematic mutation set PMID:21193549
- FZF1 (Fzf1p): null, systematic mutation set PMID:21193549
- NPL6 (Npl6p): null, systematic mutation set PMID:21193549
- ILM1 (Ilm1p): null, systematic mutation set PMID:21193549
- TAF14 (TATA-binding protein-associated factor TAF14): null, systematic mutation set PMID:21193549
- VPH1 (H(+)-transporting V0 sector ATPase subunit a): null, classical genetics PMID:21193549; null, systematic mutation set PMID:21193549
- ATG1 (serine/threonine protein kinase ATG1): null, classical genetics PMID:21193549; null, systematic mutation set PMID:21193549
- VMA3 (H(+)-transporting V0 sector ATPase subunit c): null, classical genetics PMID:21193549; null, systematic mutation set PMID:21193549
- STP22 (ubiquitin-binding ESCRT-I subunit protein STP22): null, systematic mutation set PMID:21193549
- BEM4 (Bem4p): null, systematic mutation set PMID:21193549
- ROM2 (Rho family guanine nucleotide exchange factor ROM2): null, systematic mutation set PMID:21193549
- RSC1 (RSC subunit protein RSC1): null, systematic mutation set PMID:21193549
- MNN11 (alpha-1,6-mannosyltransferase): null, systematic mutation set PMID:21193549
- PHO86 (Pho86p): null, systematic mutation set PMID:21193549
- ENV11 (Env11p): null, systematic mutation set PMID:21193549
- MCY1 (putative cysteine synthase): null, systematic mutation set PMID:21193549
- SPF1 (ion-transporting P-type ATPase SPF1): null, systematic mutation set PMID:21193549
- DUS3 (tRNA dihydrouridine synthase DUS3): null, systematic mutation set PMID:21193549
- UBC12 (NEDD8-conjugating protein UBC12): null, systematic mutation set PMID:21193549
- RIM101 (alkaline-responsive transcriptional regulator RIM101): null, systematic mutation set PMID:21193549
- ARG82 (inositol polyphosphate multikinase): null, systematic mutation set PMID:21193549
- MRPS16 (mitochondrial 37S ribosomal protein bS16m MRPS16): null, systematic mutation set PMID:21193549
- VMA22 (Vma22p): null, classical genetics PMID:21193549; null, systematic mutation set PMID:21193549
- THR1 (homoserine kinase): null, systematic mutation set PMID:21193549
- VRP1 (Vrp1p): null, systematic mutation set PMID:21193549
- SIN3 (transcriptional regulator SIN3): null, systematic mutation set PMID:21193549
- GCN5 (histone acetyltransferase GCN5): null, systematic mutation set PMID:21193549
- RPB4 (DNA-directed RNA polymerase II subunit RPB4): null, systematic mutation set PMID:21193549
- SVP26 (Svp26p): null, systematic mutation set PMID:21193549
- CIK1 (Cik1p): null, systematic mutation set PMID:21193549
- VPS36 (ESCRT-II subunit protein VPS36): null, systematic mutation set PMID:21193549
- YGR067C (uncharacterized protein): null, systematic mutation set PMID:21193549
- UME6 (DNA-binding transcriptional regulator UME6): null, systematic mutation set PMID:21193549
- RMD9 (Rmd9p): null, systematic mutation set PMID:21193549
- VMA11 (H(+)-transporting V0 sector ATPase subunit c'): null, classical genetics PMID:21193549; null, systematic mutation set PMID:21193549
- LDB18 (Ldb18p): null, systematic mutation set PMID:21193549
- LAT1 (dihydrolipoyllysine-residue acetyltransferase): null, systematic mutation set PMID:21193549
- CYS4 (cystathionine beta-synthase CYS4): null, systematic mutation set PMID:21193549
- MTG2 (putative GTPase MTG2): null, systematic mutation set PMID:21193549
- ATG10 (E2-like conjugating enzyme): null, classical genetics PMID:21193549; null, systematic mutation set PMID:21193549
- SOD1 (superoxide dismutase SOD1): null, systematic mutation set PMID:21193549
- RAD50 (MRX complex DNA-binding subunit): null, systematic mutation set PMID:21193549
- BFA1 (Bfa1p): null, systematic mutation set PMID:21193549
- MTG1 (putative GTPase MTG1): null, systematic mutation set PMID:21193549
- TOS3 (serine/threonine protein kinase TOS3): null, systematic mutation set PMID:21193549
- MOG1 (Ran GTPase-binding protein MOG1): null, systematic mutation set PMID:21193549
- RPS25B (40S ribosomal protein eS25 RPS25B): null, systematic mutation set PMID:21193549
- KRE6 (beta-glucan synthesis-associated protein KRE6): null, systematic mutation set PMID:21193549
- NIF3 (Nif3p): null, systematic mutation set PMID:21193549
- MID2 (Mid2p): null, systematic mutation set PMID:21193549
- PUS2 (pseudouridine synthase PUS2): null, systematic mutation set PMID:21193549
- PHO23 (Pho23p): null, systematic mutation set PMID:21193549
- MRPL35 (mitochondrial 54S ribosomal protein mL38 MRPL35): null, systematic mutation set PMID:21193549
- CYT2 (cytochrome c1 heme lyase CYT2): null, systematic mutation set PMID:21193549
- EDC1 (Edc1p): null, systematic mutation set PMID:21193549
- NKP2 (Nkp2p): null, systematic mutation set PMID:21193549
- GRR1 (SCF ubiquitin ligase complex subunit GRR1): null, systematic mutation set PMID:21193549
- SOP4 (Sop4p): null, classical genetics PMID:21193549; null, systematic mutation set PMID:21193549
- CDC10 (septin CDC10): null, systematic mutation set PMID:21193549
- ZAP1 (Zap1p): null, systematic mutation set PMID:21193549
- NMA2 (nicotinamide-nucleotide adenylyltransferase NMA2): null, systematic mutation set PMID:21193549
- SAP30 (Sap30p): null, systematic mutation set PMID:21193549
- VPS35 (retromer subunit VPS35): null, systematic mutation set PMID:21193549
- YPT6 (Rab family GTPase YPT6): null, systematic mutation set PMID:21193549
- BUD13 (Bud13p): null, systematic mutation set PMID:21193549
- TEC1 (Tec1p): null, systematic mutation set PMID:21193549
- CST6 (Cst6p): null, systematic mutation set PMID:21193549
- GPH1 (glycogen phosphorylase): null, systematic mutation set PMID:21193549
- VPS51 (Vps51p): null, systematic mutation set PMID:21193549
- AIM22 (putative lipoate--protein ligase): null, systematic mutation set PMID:21193549
- SKI8 (SKI complex subunit WD repeat protein SKI8): null, systematic mutation set PMID:21193549
- YAF9 (YEATS domain-containing protein YAF9): null, systematic mutation set PMID:21193549
- CST9 (SUMO ligase CST9): null, systematic mutation set PMID:21193549
- STE50 (Ste50p): null, systematic mutation set PMID:21193549
- TWF1 (twinfilin TWF1): null, systematic mutation set PMID:21193549
- MIG2 (Mig2p): null, systematic mutation set PMID:21193549
- DEF1 (DNA damage-responsive RNA polymerase-degradation factor DEF1): null, systematic mutation set PMID:21193549
- RIC1 (Ric1p): null, systematic mutation set PMID:21193549
- MUP1 (Mup1p): null, systematic mutation set PMID:21193549
- URE2 (glutathione peroxidase): null, systematic mutation set PMID:21193549
- MRS1 (Mrs1p): null, systematic mutation set PMID:21193549
- CYT1 (ubiquinol--cytochrome-c reductase catalytic subunit CYT1): null, systematic mutation set PMID:21193549
- VPS38 (Vps38p): null, systematic mutation set PMID:21193549
- PGD1 (Pgd1p): null, systematic mutation set PMID:21193549
- SPT3 (transcriptional regulator SPT3): null, systematic mutation set PMID:21193549
- SAM37 (SAM complex subunit SAM37): null, systematic mutation set PMID:21193549
- ERG6 (sterol 24-C-methyltransferase): null, systematic mutation set PMID:21193549
- PEX8 (Pex8p): null, systematic mutation set PMID:21193549
- ATG20 (Atg20p): null, classical genetics PMID:21193549; null, systematic mutation set PMID:21193549
- LOS1 (Ran GTPase-binding protein LOS1): null, systematic mutation set PMID:21193549
- BRO1 (Bro1p): null, systematic mutation set PMID:21193549
- VPS30 (beclin 1): null, systematic mutation set PMID:21193549
- VPS4 (AAA family ATPase VPS4): null, systematic mutation set PMID:21193549
- RMD8 (Rmd8p): null, systematic mutation set PMID:21193549
- LRE1 (Lre1p): null, systematic mutation set PMID:21193549
- MRPL32 (mitochondrial 54S ribosomal protein bL32m MRPL32): null, systematic mutation set PMID:21193549
- PRY3 (Pry3p): null, systematic mutation set PMID:21193549
- VMA5 (H(+)-transporting V1 sector ATPase subunit C): null, classical genetics PMID:21193549; null, systematic mutation set PMID:21193549
- ARC18 (Arc18p): null, systematic mutation set PMID:21193549
- HIS7 (imidazoleglycerol-phosphate synthase): null, systematic mutation set PMID:21193549
- CUP2 (Cup2p): null, systematic mutation set PMID:21193549
- RPL6A (60S ribosomal protein eL6 RPL6A): null, systematic mutation set PMID:21193549
- TPO1 (polyamine transporter TPO1): null, systematic mutation set PMID:21193549
- HOM6 (homoserine dehydrogenase): null, systematic mutation set PMID:21193549
- VMA4 (H(+)-transporting V1 sector ATPase subunit E): null, classical genetics PMID:21193549; null, systematic mutation set PMID:21193549
- VID22 (Vid22p): null, systematic mutation set PMID:21193549
- YLR345W (bifunctional fructose-2,6-bisphosphate 2-phosphatase/6-phosphofructo-2-kinase): null, systematic mutation set PMID:21193549
- SPT10 (Spt10p): null, systematic mutation set PMID:21193549
- RXT3 (Rxt3p): null, systematic mutation set PMID:21193549
- MRM2 (21S rRNA (uridine2791-2'-O) methyltransferase): null, systematic mutation set PMID:21193549
- MET6 (5-methyltetrahydropteroyltriglutamate-homocysteine S-methyltransferase): null, systematic mutation set PMID:21193549
- RAV1 (Rav1p): null, classical genetics PMID:21193549; null, systematic mutation set PMID:21193549
- HPR1 (Hpr1p): null, systematic mutation set PMID:21193549
- ERG5 (C-22 sterol desaturase): null, systematic mutation set PMID:21193549
- YGR054W (translation initiation factor 2A): null, systematic mutation set PMID:21193549
- PAC10 (tubulin-binding prefolding complex subunit PAC10): null, systematic mutation set PMID:21193549
- TRP3 (bifunctional anthranilate synthase/indole-3-glycerol-phosphate synthase): null, systematic mutation set PMID:21193549
- SSD1 (mRNA-binding translational repressor SSD1): null, systematic mutation set PMID:21193549
- INP51 (phosphoinositide 5-phosphatase INP51): null, systematic mutation set PMID:21193549
- MNN9 (mannosyltransferase complex subunit MNN9): null, systematic mutation set PMID:21193549
- ZIP2 (Zip2p): null, systematic mutation set PMID:21193549

Parent terms: is a resistance to chemicals: decreased
